Organism: Rattus norvegicus
Source: Gene Ontology annotations
Aspect: molecular function
Evidence codes: IBA biological aspect of ancestor; IDA direct assay; IEA electronic annotation; ISO sequence orthology; ISS sequence or structural similarity

Genes annotated directly (7):
- Gpx3 (glutathione peroxidase 3): enables, ISS; IBA
- Selenof (selenoprotein F): enables, IDA PMID:15659830
- Gpx4 (glutathione peroxidase 4): enables, IDA PMID:8749327
- Dio1 (iodothyronine deiodinase 1): enables, ISO
- Rph3a (rabphilin 3A): enables, IDA PMID:10025402
- Selenbp1: enables, IEA
- Selenop (selenoprotein P): enables, IEA; ISO

GO term: selenium binding
Binding to a selenium (Se) ion.
Identifier: GO:0008430
Parent terms: is a small molecule binding
